GO term: regulation of mitotic metaphase/anaphase transition
Species: Dictyostelium discoideum
Database: Gene Ontology annotations
Description: Any process that modulates the frequency, rate or extent of the cell cycle process in which a cell progresses from metaphase to anaphase during mitosis, triggered by the activation of the anaphase promoting complex by Cdc20/Sleepy homolog which results in the degradation of Securin.
Identifier: GO:0030071
Parent terms: is a regulation of mitotic cell cycle phase transition; is a regulation of metaphase/anaphase transition of cell cycle
Regulates: regulates metaphase/anaphase transition of mitotic cell cycle
Child terms with annotated genes: negative regulation of mitotic metaphase/anaphase transition (9); positive regulation of mitotic metaphase/anaphase transition (4); regulation of mitotic cell cycle spindle assembly checkpoint (1)
Aspect: biological process
Evidence codes: IBA biological aspect of ancestor

Genes annotated directly (1):
- ube2c (ubiquitin-conjugating enzyme E2): involved in, IBA

Further genes annotated to more specific terms (14):
anapc11 anapc5 anapc6 anapc8 bub1 bub3 DDB_G0270150 DDB_G0273201 DDB_G0273727 DDB_G0279597 DDB_G0288367 mad1 mps1 prpf4B
